# SM3R.p

Organism: Caenorhabditis elegans
Source: Alliance of Genome Resources curated wild-type expression

post-embryonic cell of pedigree SM3R.p

Genes expressed here (1):
- dig-1 (Mesocentin): (Nematoda Life Stage, in situ reporter) PMID:16887823

Identifier: WBbt:0007353
Parent terms: is a post-embryonic cell
